Organism: Homo sapiens
Source: Harmonizome dataset COMPARTMENTS Curated Protein Localization Evidence Scores
Set type: cellular component
Association: protein-cellular component associations by integrating evidence from manual literature curation
Measurement: association by literature curation

Genes (69):
NUP37 MAD1L1 PLK1 KIF2C ITGB3BP SPAG5 CENPT CENPU CENPV CENPW CENPE CENPF CENPH CENPK CENPM SGO1 BUB1B KNSTRN NDC80 HJURP SPC24 SPC25 PPP1CC CENPA CENPC
CENPS NTRK1 STRA13 ZNF207 CHAMP1 BIRC5 PMF1 CENPN CENPO AHCTF1 BUB1 PINX1 MAD2L1P1 MAD2L1 KNTC1 DYNLT3 NDE1 SPDL1 NUP107 ZW10 SKA2 SKA3 SKA1 NDEL1 KNL1
DSN1 TPR CLASP2 MIS12 ERCC6L NUP133 NUF2 INCENP NUP43 ZWINT TP53BP1 NSL1 SEH1L CSNK1A1 NUP85 CCNB1 REC8 ORC2 CREBBP

Gene list: condensed chromosome kinetochore
A multisubunit complex that is located at the centromeric region of a condensed chromosome and provides an attachment point for the spindle microtubules. (Gene Ontology, GO_0000777)
